microRNA set: male meiosis I (GO:0007141)
Species: Mus musculus
Database: miEAA, GO Annotations indirect mature

microRNAs (23):
mmu-miR-148a-3p mmu-miR-466i-3p mmu-miR-6715-3p mmu-miR-7b-5p mmu-miR-34b-5p mmu-miR-145a-5p mmu-miR-152-3p mmu-miR-590-3p mmu-miR-128-3p mmu-miR-703 mmu-miR-466q mmu-miR-467f mmu-miR-466f-3p mmu-miR-329-3p mmu-miR-375-3p mmu-miR-149-5p mmu-miR-362-3p mmu-miR-219a-5p mmu-miR-301b-3p mmu-miR-669c-3p mmu-miR-6997-3p mmu-miR-148b-3p mmu-miR-3470b
